Organism: Canis lupus familiaris
Source: Gene Ontology annotations
Aspect: biological process
Evidence codes: IBA biological aspect of ancestor; IEA electronic annotation

Genes annotated directly (4):
- ARG1 (arginase 1): involved in, IEA; IBA
- DDAH1 (dimethylarginine dimethylaminohydrolase 1): involved in, IBA; IEA
- ARG2 (arginase 2): involved in, IEA
- FH (fumarate hydratase): involved in, IEA

Further genes annotated to more specific terms (10):
- ASS1 (argininosuccinate synthase 1)
- ASL (argininosuccinate lyase)
- AGMAT (agmatinase (putative))
- NOS2 (nitric oxide synthase 2)
- OAT (ornithine aminotransferase)
- NAGS (N-acetylglutamate synthase)
- NOS3 (nitric oxide synthase 3)
- NOS1 (nitric oxide synthase 1)
- OTC (ornithine transcarbamylase)
- LOC119868948 (ornithine aminotransferase, mitochondrial)

GO term: arginine metabolic process
The chemical reactions and pathways involving arginine, 2-amino-5-(carbamimidamido)pentanoic acid.
Identifier: GO:0006525
Synonyms: arginine metabolism
Parent terms: is a amino acid metabolic process; is a carboxylic acid metabolic process
Child terms with annotated genes: L-arginine biosynthetic process (4); L-arginine catabolic process (7)
